# negative regulation of vascular endothelial growth factor production

Organism: Homo sapiens
Source: Gene Ontology annotations
Aspect: biological process
Evidence codes: HMP high-throughput mutant phenotype; IDA direct assay; IMP mutant phenotype

Any process that stops, prevents or reduces the frequency, rate or extent of vascular endothelial growth factor production.

Genes annotated directly (28):
- MIR20A (microRNA 20a): involved in, HMP PMID:18320040
- MIR17 (microRNA 17): involved in, HMP PMID:18320040
- MIR146A (microRNA 146a): involved in, IDA (part of cellular response to glucose stimulus; occurs in retinal blood vessel endothelial cell) PMID:28433754
- MIR361 (microRNA 361): involved in, HMP PMID:18320040
- MIR106A (microRNA 106a): involved in, HMP PMID:18320040
- MIR16-1 (microRNA 16-1): involved in, HMP PMID:18320040; IMP (has input VEGFA; occurs in mesenchymal stem cell; occurs in decidua; causally upstream of negative regulation of vascular endothelial growth factor signaling pathway) PMID:23083510
- MIR373 (microRNA 373): involved in, HMP PMID:18320040
- MIR372 (microRNA 372): involved in, HMP PMID:18320040
- MIR93 (microRNA 93): involved in, HMP PMID:18320040; IDA (causally upstream of negative regulation of protein secretion; has input VEGFA) PMID:26986724
- MIR134 (microRNA 134): involved in, HMP PMID:18320040
- MIR15A (microRNA 15a): involved in, HMP PMID:18320040
- MIR125A (microRNA 125a): involved in, HMP PMID:18320040
- SARS1 (seryl-tRNA synthetase 1): involved in, IDA PMID:24940000
- MIR520H (microRNA 520h): involved in, HMP PMID:18320040
- MIR205 (microRNA 205): involved in, HMP PMID:18320040; IMP PMID:27362808
- MIR302D (microRNA 302d): involved in, HMP PMID:18320040
- MIR378A (microRNA 378a): involved in, HMP PMID:18320040
- MIR107 (microRNA 107): involved in, HMP PMID:18320040
- MIR504 (microRNA 504): involved in, HMP PMID:18320040
- MIR15B (microRNA 15b): involved in, HMP PMID:18320040
- MIR34A (microRNA 34a): involved in, HMP PMID:18320040
- MIR520G (microRNA 520g): involved in, HMP PMID:18320040
- MIR147A (microRNA 147a): involved in, HMP PMID:18320040
- MIR20B (microRNA 20b): involved in, HMP PMID:18320040
- MIR874 (microRNA 874): acts upstream of, IMP (has input VEGFA) PMID:25596740
- MIR195 (microRNA 195): involved in, HMP PMID:18320040; IMP PMID:26823724
- MIR199A1 (microRNA 199a-1): acts upstream of or within, IMP (has output VEGFA) PMID:28358369
- MIR140 (microRNA 140): involved in, HMP PMID:18320040

Identifier: GO:1904046
Synonyms: down regulation of vascular endothelial growth factor production; down regulation of VEGF production; down-regulation of vascular endothelial growth factor production; down-regulation of VEGF production; downregulation of vascular endothelial growth factor production; downregulation of VEGF production
Parent terms: is a negative regulation of cytokine production; is a regulation of vascular endothelial growth factor production
Regulates: negatively regulates vascular endothelial growth factor production
